pyrimidine nucleoside metabolic process
Escherichia coli K-12, Gene Ontology annotations

The chemical reactions and pathways involving any pyrimidine nucleoside, one of a family of organic molecules consisting of a pyrimidine base covalently bonded to ribose (a ribonucleoside) or deoxyribose (a deoxyribonucleoside).

Identifier: GO:0006213
Synonyms: pyrimidine nucleoside metabolism
Parent terms: is a nucleoside metabolic process; is a pyrimidine-containing compound metabolic process
Child terms with annotated genes: pyrimidine deoxyribonucleoside metabolic process (3); pyrimidine ribonucleoside metabolic process (8); pyrimidine nucleoside biosynthetic process (3); pyrimidine nucleoside catabolic process (6)
Aspect: biological process
Evidence codes: IEA electronic annotation; ISS sequence or structural similarity

Genes annotated directly (1):
- deoA (thymidine phosphorylase): involved in, IEA; ISS PMID:9924029

Further genes annotated to more specific terms (10):
- dgt (dGTP triphosphohydrolase)
- udp (uridine phosphorylase)
- yqfB (N(4)-acetylcytidine amidohydrolase)
- cdd (cytidine/deoxycytidine deaminase)
- pyrE (orotate phosphoribosyltransferase)
- rihB (pyrimidine-specific ribonucleoside hydrolase RihB)
- yeiI (putative sugar kinase YeiI)
- rihA (pyrimidine-specific ribonucleoside hydrolase RihA)
- psuK (putative pseudouridine kinase)
- rihC (ribonucleoside hydrolase RihC)
